Gene set: Human adenovirus 12 hexon-associated protein
Species: Homo sapiens
Database: Enrichr library Virus-Host PPI P-HIPSTer 2020
Set type: human proteins that interact, or are predicted to interact, with a virus or viral protein
Resource: http://phipster.org/

Genes (23):
APP, ATM, BAG3, BRCA1, CTNNB1, EP300, ESR1, GRB2, HSPA4, HSPA5, HSPA8, SFN, SRC, STAT1, STAT3, TRIM28, UBC, YWHAB, YWHAE, YWHAG, YWHAH, YWHAQ, YWHAZ
